Set: PMC6363629-12192 2018 954 MOESM5 ESM.xlsx-Spleen-HS MAP3K14
Species: Homo sapiens
Database: Enrichr library Rummagene kinases
Study: PMC6363629
Set type: gene sets mined from supplementary tables of open-access papers
Resource: https://rummagene.com/

Genes (128):
ACLY, ACTA1, ACTBL2, ACTC1, AKT1, AP3B1, AR, ARF1, ARFGEF2, ASH2L, BIRC5, BRIX1, BUD31, CAD, CCNE1, CDC20, CDC27, CDK1, CDK18, CEP55, COL1A2, COL3A1, DCAF13, DCLK1, DDX24,
DDX47, DNAJA3, DRD2, DROSHA, DVL1, DVL1P1, E2F1, ECHDC1, EIF4E2, EP300, EPHB1, ERO1A, ESR1, FBN1, FCF1, FDFT1, GNL2, GP1BB, GTF2B, HADHB, HDAC2, HEATR1, HIPK1, HNRNPU, HRAS,
HSPA4, HSPA4L, HSPA8, IGBP1, IGBP1C, INSR, ITGB3, JUN, LINGO1, LMAN1, LPAR2, LPL, MAK16, MAP1LC3A, MAPK12, MAPK14, MAPRE1, MDN1, MRPS18A, MRPS18C, MRTO4, MX1, MX2, MYH15, NAA11,
NIP7, NSF, NUBPL, NUMA1, P4HB, PABPC1L, PAK4, PDIA5, PDIA6, PHF5A, POLR1B, POLR1E, PPIE, PRKAR2B, PRKG1, PRKG2, PRPF6, PRPF8, PTGS1, PTPN6, RAE1, RAN, RASL11A, RB1, RGS1,
RPL23, RRAD, SEC11A, SEC13, SF3B6, SMARCA5, SPTAN1, SRRM1, SSBP1, STAR, SUCLG2, SUPT5H, TAF1, TAF1L, TAOK1, TLE1, TLR3, TLR4, TNS3, TUBA4A, TXNDC5, TXNL4A, UBA7, UBE4B, WDR12,
WDR59, WDR75, YWHAG
